# decreased macrophage apoptosis

Organism: Mus musculus
Source: Mouse Genome Informatics, Mammalian Phenotype annotations of single-gene genotypes

reduced incidence of cell death in macrophages

Genes whose perturbation gives this phenotype (12):
- Aim2 (absent in melanoma 2): Aim2<Gt(CSG445)Byg>/Aim2<Gt(CSG445)Byg> PMID:27496731
- Camk2g (calcium/calmodulin-dependent protein kinase II gamma): Camk2g<tm1.1Irt>/Camk2g<tm1.1Irt> PMID:19741297
- Casp4 (caspase 4, apoptosis-related cysteine peptidase): Casp4<tm1.1Vmd>/Casp4<tm1.1Vmd> PMID:22002608
- Ddit3 (DNA-damage inducible transcript 3): Ddit3<tm1Dron>/Ddit3<tm1Dron> PMID:19752026
- Ero1a (endoplasmic reticulum oxidoreductase 1 alpha): Ero1a<Gt(XST171)Byg>/Ero1a<Gt(XST171)Byg> PMID:19752026
- Fas (Fas cell surface death receptor): Fas<lpr>/Fas<lpr> PMID:19741297
- Ly96 (lymphocyte antigen 96): Ly96<m1Btlr>/Ly96<m1Btlr>
- Mefv (Mediterranean fever): Mefv<tm1Chae>/Mefv<tm1Chae> PMID:12667444
- Pi4ka (phosphatidylinositol 4-kinase alpha): Pi4ka<m1Btlr>/Pi4ka<m1Btlr>
- Prkce (protein kinase C, epsilon): Prkce<tm1Bsca>/Prkce<tm1Bsca> PMID:11696589
- Ticam1 (TIR domain containing adaptor molecule 1): Ticam1<Lps2>/Ticam1<Lps2> PMID:12872135
- Tlr4 (toll-like receptor 4): Tlr4<lps-4Btlr>/Tlr4<lps-4Btlr>

Identifier: MP:0011081
Synonyms: reduced macrophage apoptosis
Parent terms: is a decreased apoptosis; is a abnormal macrophage apoptosis
